PPP2R2C (Homo sapiens): relations recorded in curated interaction databases

PPP2R2C interacts with ACLY (IntAct/BioGRID) [PMID 28330616]; ARL2 (BioGRID/HPRD) [PMID 12912990]; ATAD3A (IntAct/BioGRID) [PMID 28330616]; BAG2 (IntAct/BioGRID) [PMID 19156129, 28330616]; BLNK (BioGRID) [PMID 21822214]; CBLL2 (BioGRID) [PMID 33961781]; CCT2 (IntAct/BioGRID) [PMID 18782753, 19156129, 26186194, 28330616, 28514442, 33961781]; CCT3 (IntAct/BioGRID) [PMID 18782753, 19156129, 26186194, 28330616, 28514442, 33961781]; CCT4 (IntAct/BioGRID) [PMID 18782753, 19156129, 28330616]; CCT5 (IntAct/BioGRID) [PMID 18782753, 19156129, 28330616, 28514442, 33961781]; CCT6A (IntAct/BioGRID) [PMID 18782753, 19156129, 26186194, 28330616, 28514442, 33961781]; CCT6B (IntAct/BioGRID) [PMID 28330616]; CCT7 (IntAct/BioGRID) [PMID 18782753, 19156129, 26186194, 28330616, 28514442, 33961781]; CCT8 (IntAct/BioGRID) [PMID 18782753, 19156129, 28330616]; CDCA4 (IntAct/BioGRID) [PMID 19156129, 26186194, 28330616, 28514442, 33961781]; DCAF10 (IntAct/BioGRID) [PMID 26186194, 28514442, 33961781]; DDX39A (BioGRID) [PMID 32393512]; DNAJA1 (IntAct/BioGRID) [PMID 28330616]; HNRNPH1 (BioGRID) [PMID 26760575]; HNRNPL (BioGRID) [PMID 28611215]; HSPD1 (BioGRID) [PMID 19156129]; IER2 (BioGRID) [PMID 33961781]; IER5 (IntAct/BioGRID) [PMID 26186194, 28330616, 28514442, 33961781]; IQGAP1 (BioGRID) [PMID 26186194]; KNG1 (IntAct/BioGRID) [PMID 28514442].
PPP2R2C interacts with LCK (BIND) [PMID 7532720]; LONP1 (IntAct/BioGRID) [PMID 28330616]; MTCL1 (IntAct/BioGRID) [PMID 26186194, 28514442, 33961781]; PABIR1 (IntAct/BioGRID) [PMID 26186194, 28514442, 33961781]; PABIR2 (IntAct/BioGRID) [PMID 26186194, 28514442, 33961781]; PARK7 (BioGRID) [PMID 18626009]; PDCL (BioGRID) [PMID 26186194]; POLR3A (BioGRID) [PMID 26186194]; PPP2CA (IntAct/BioGRID) [PMID 18782753, 19156129, 24126060, 24841198, 26186194, 28330616 and 2 more]; PPP2CB (IntAct/BioGRID) [PMID 28330616, 33961781]; PPP2R1A (IntAct/BioGRID) [PMID 18782753, 19156129, 24841198, 26186194, 28330616, 28514442 and 1 more]; PPP2R1B (IntAct/BioGRID/HPRD) [PMID 12912990, 18782753, 19156129, 26186194, 28330616, 28514442 and 1 more]; PPP2R2A (IntAct/BioGRID) [PMID 28330616]; PPP2R2B (IntAct/BioGRID/HPRD) [PMID 12912990, 19156129, 26186194, 28514442, 33961781]; PPP2R2D (IntAct/BioGRID) [PMID 28330616]; PPP4C (BioGRID) [PMID 33961781]; PRKN (BioGRID) [PMID 35256949]; RAF1 (BIND) [PMID 16041367]; RBM7 (IntAct/BioGRID) [PMID 26186194, 28514442, 33961781]; REPIN1 (IntAct/BioGRID) [PMID 26186194, 28514442, 33961781]; S100A2 (BioGRID) [PMID 33961781]; SART1 (BioGRID) [PMID 9856836]; SERTAD2 (BioGRID) [PMID 33961781]; SERTAD4 (IntAct/BioGRID) [PMID 26186194, 28330616, 28514442, 33961781]; SIK2 (IntAct/BioGRID) [PMID 24841198, 26186194, 28514442, 33961781].
PPP2R2C interacts with SKA1 (IntAct/BioGRID) [PMID 26186194, 28514442, 33961781]; SKA2 (BioGRID) [PMID 33961781]; SKA3 (IntAct/BioGRID) [PMID 26186194, 28514442, 33961781]; SLC25A3 (BioGRID) [PMID 19156129]; SLX4 (IntAct) [PMID 19596235]; SMAD9 (BioGRID) [PMID 33961781]; STAT6 (BioGRID) [PMID 21106524]; STRN (BioGRID) [PMID 26186194]; STRN3 (BioGRID) [PMID 26186194]; STRN4 (BioGRID) [PMID 26186194]; TBCD (HPRD) [PMID 12912990]; TCP1 (IntAct/BioGRID) [PMID 18782753, 19156129, 26186194, 28330616, 28514442, 33961781]; TUFM (IntAct/BioGRID) [PMID 28330616]; VIRMA (BioGRID) [PMID 29507755]; ZCCHC8 (IntAct/BioGRID) [PMID 26186194, 28514442]; ZNF114 (IntAct/BioGRID) [PMID 26186194, 28514442, 33961781]; ZNF746 (IntAct/BioGRID) [PMID 26186194, 28514442, 33961781].